GO term: threonine-type endopeptidase activity
Species: Homo sapiens
Database: Gene Ontology annotations
Description: Catalysis of the hydrolysis of internal peptide bonds in a polypeptide chain by a mechanism in which the hydroxyl group of a threonine residue at the active center acts as a nucleophile.
Identifier: GO:0004298
Synonyms: threonine endopeptidase activity
Parent terms: is a endopeptidase activity; is a threonine-type peptidase activity
Aspect: molecular function
Evidence codes: IBA biological aspect of ancestor; IDA direct assay; IEA electronic annotation; IMP mutant phenotype; NAS non-traceable author statement; TAS traceable author statement

Genes annotated directly (5):
- PRSS50 (serine protease 50): enables, IMP PMID:17283160; IBA
- TASP1 (taspase 1): enables, IMP PMID:14636557; TAS; IEA; IBA
- PSMB7 (proteasome 20S subunit beta 7): enables, IDA PMID:27493187; IEA
- PSMB6 (proteasome 20S subunit beta 6): enables, IDA PMID:27493187; IEA
- PSMB5 (proteasome 20S subunit beta 5): enables, IDA PMID:27493187; IEA

Genes annotated directly: enables, IEA (4):
- PSMB10 (proteasome 20S subunit beta 10)
- PSMB11 (proteasome subunit beta 11)
- PSMB8 (proteasome 20S subunit beta 8)
- PSMB9 (proteasome 20S subunit beta 9)

Complexes and other annotated entities (9):
- 20S immunoproteasome complex: enables, IDA PMID:31283222
- 19S-20S-PA28-alphabeta hybrid proteasome complex: enables, NAS PMID:12032076
- 20S spermatoproteasome complex: enables, NAS PMID:35377789
- 26S proteasome complex: enables, NAS PMID:19489727
- 19S-20S-PA28-gamma hybrid proteasome complex: enables, NAS PMID:12032076
- 30S proteasome complex: enables, NAS PMID:33729481
- 20S thymoproteasome complex: enables, NAS PMID:23569244
- PA200-20S single-capped proteasome: enables, NAS PMID:37508510
- PA200-20S-PA200 double-capped proteasome complex: enables, NAS PMID:37508510
